autophagosome membrane docking
Mus musculus, Gene Ontology annotations

The initial attachment of an autophagosome membrane to a target membrane, mediated by proteins protruding from the membrane of the vesicle and the target membrane. Docking requires only that the two membranes come close enough for these proteins to interact and adhere.

Identifier: GO:0016240
Synonyms: autophagic vacuole docking
Parent terms: is a organelle localization by membrane tethering; part of autophagosome maturation
Aspect: biological process
Evidence codes: IBA biological aspect of ancestor; IEA electronic annotation; ISO sequence orthology; ISS sequence or structural similarity

Genes annotated directly (4):
- Atg14 (autophagy related 14): involved in, IBA; IEA
- Atp2a2 (ATPase, Ca++ transporting, cardiac muscle, slow twitch 2): involved in, ISS; IEA; ISO
- Calm1 (calmodulin 1): involved in, ISS; IEA; ISO
- Vmp1 (vacuole membrane protein 1): involved in, ISS; IEA; ISO

Genes annotated directly: involved in, IEA (4):
Calm2, Calm3, Snap29, Stx17
